# L-glutamine metabolic process

Organism: Gallus gallus
Source: Gene Ontology annotations
Aspect: biological process
Evidence codes: IBA biological aspect of ancestor; IEA electronic annotation; ISS sequence or structural similarity

The chemical reactions and pathways involving glutamine, 2-amino-4-carbamoylbutanoic acid.

Genes annotated directly (2):
- GLUD2 (glutamate dehydrogenase 2): involved in, IEA; ISS
- CAD (carbamoyl-phosphate synthetase 2, aspartate transcarbamylase, and dihydroorotase): involved in, IEA; IBA

Genes annotated directly: involved in, IEA (10):
- PPAT (phosphoribosyl pyrophosphate amidotransferase)
- BLOC1S6 (biogenesis of lysosomal organelles complex 1 subunit 6)
- CPS1 (carbamoyl-phosphate synthase 1)
- GLS2 (glutaminase 2)
- SIRT4 (sirtuin 4)
- CTPS1 (CTP synthase 1)
- GFPT2 (glutamine-fructose-6-phosphate transaminase 2)
- GMPS (guanine monophosphate synthase)
- ASNSD1 (asparagine synthetase domain containing 1)
- GGH (gamma-glutamyl hydrolase)

Further genes annotated to more specific terms (4):
GLUL, GOT2, GSL, PYCR3

Identifier: GO:0006541
Synonyms: glutamine metabolism
Parent terms: is a proteinogenic amino acid metabolic process
Child terms with annotated genes: L-glutamine catabolic process (4); L-glutamine biosynthetic process (2)
